cytoplasmic U snRNP body
Homo sapiens, Gene Ontology annotations

A focus in the cytoplasm that contains uridine-rich small nuclear ribonucleoproteins (U snRNPs) and essential snRNP assembly factors. These U bodies are invariably found in association with P bodies.

Identifier: GO:0071254
Synonyms: U body; U-body
Parent terms: is a cytoplasmic ribonucleoprotein granule
Aspect: cellular component
Evidence codes: IBA biological aspect of ancestor

Genes annotated directly (1):
- LSM10 (LSM10, U7 small nuclear RNA associated): is active in, IBA
